leukotriene D4 metabolic process
Homo sapiens, Harmonizome dataset GO Biological Process Annotations 2023

Link: http://amigo.geneontology.org/amigo/term/GO_1901748
Set type: biological process
Association: gene-biological process associations from curated gene annotations
Measurement: association by literature curation

Genes (12):
GGT6, GGTLC2, GGT5, GGTA1, DPEP1, GGTLC1, GGT3P, GGT2P, GGTLC3, GGT7, DPEP2, GGT1
